# symbiont cell surface

Organism: Macaca mulatta
Source: Gene Ontology annotations
Aspect: cellular component
Evidence codes: IEA electronic annotation

The cell surface of a secondary, endosymbiont organism with which the first organism is interacting. The symbiont is defined as the smaller of the organisms involved in a symbiotic interaction.

Genes annotated directly (3):
- CFH (complement factor H): located in, IEA
- CFB (complement factor B): located in, IEA
- C2 (complement C2): located in, IEA

Genes annotated directly: is active in, IEA (7):
- C1QC (complement C1q C chain)
- C1S (complement C1s)
- FCN3 (ficolin 3)
- GZMK (granzyme K)
- LOC712405
- MASP1 (MBL associated serine protease 1)
- MBL2 (mannose binding lectin 2)

Identifier: GO:0106139
Synonyms: endosymbiont cell surface
Parent terms: is a other organism part
